Organism: Homo sapiens
Source: DisGeNET, all sources
Class: Disease or Syndrome

Score 0.3 or more (6):
- TMEM67 (transmembrane protein 67)
- ANKS6 (ankyrin repeat and sterile alpha motif domain containing 6)
- IFT80 (intraflagellar transport 80)
- INS (insulin)
- SDCCAG8 (SHH signaling and ciliogenesis regulator SDCCAG8)
- FAT4 (FAT atypical cadherin 4)

Score 0.1 to 0.3 (9):
- BICC1 (BicC family RNA binding protein 1)
- CEP290 (centrosomal protein 290)
- DNM2 (dynamin 2)
- EPHB4 (EPH receptor B4)
- LAMA5 (laminin subunit alpha 5)
- ROBO1 (roundabout guidance receptor 1)
- SLIT2 (slit guidance ligand 2)
- TTC21B (tetratricopeptide repeat domain 21B)
- PKD1 (polycystin 1, transient receptor potential channel interacting)

Score below 0.1, mostly text-mined (74):
HNF1B, MTOR, NEK8, PKD2, PRKD1, OFD1, NPHP3, INVS, PDE1A, STAT3, TSC2, TULP3, YAP1, CC2D2A, GLIS2, MIR17HG, ADCY6, AGT, AQP2, ARF4, AVPR2, BBS2, CFB, RUNX1, CTNNB1,
CUX1, EDN1, EDNRB, EGF, ERBB4, GLS, HIF1A, HNF4A, HOXB3, HSP90AA1, IL6, ILK, JAK2, PAX2, PDE4A, ROBO2, STAT1, TFAP2A, TNF, TNS1, VHL, IFT88, STX11, USP8, IFT140,
CPQ, PLK4, KIF3A, FJX1, GPSM1, POMT2, ZMYND10, IFT25, AHI1, IFT122, INPP5E, PRDM9, XPNPEP3, BBS10, RNASEH2C, DNAAF1, ANKS3, TMEM207, SCLT1, GLIS3, CYS1, ARL13B, SLC41A1, POC1B

Disease: Cystic kidney
UMLS: C0022679
